Organism: Drosophila melanogaster
Source: Gene Ontology annotations
Aspect: biological process
Evidence codes: IEA electronic annotation; IGI genetic interaction; IMP mutant phenotype; TAS traceable author statement

Genes annotated directly (13):
- pyr (pyramus): involved in, IGI with ths PMID:15084280; IMP PMID:19158183; IMP PMID:20530544
- AdamTS-A (ADAM metallopeptidase with thrombospondin type 1 motif A): involved in, IMP PMID:23536567
- Rac2 (Rac2): involved in, IGI with Rac1, Mtl PMID:15634694; IEA
- ths (thisbe): involved in, IGI with pyr PMID:15084280; IMP PMID:19158183; IMP PMID:20530544
- pbl (pebble): involved in, IMP PMID:15128661; IMP PMID:19176590
- Mtl (Mig-2-like): involved in, IGI with Rac1, Rac2 PMID:15634694
- stumps (stumps): involved in, IMP PMID:10224263; TAS PMID:11486054; IMP PMID:11714681; IMP PMID:15082772; 1 more
- how (held out wings): involved in, IMP PMID:17728343
- Rac1 (Rac1): involved in, IGI with Rac2, Mtl PMID:15634694; IMP PMID:19176590; IEA
- htl (heartless): involved in, IMP PMID:10224263; IMP PMID:11714681; IMP PMID:15634694; IMP PMID:19158183; 4 more
- sli (slit): involved in, IMP PMID:10102267
- Shc (SHC-adaptor protein): involved in, IMP PMID:15634694
- Mrtf (Myocardin-related transcription factor): involved in, IMP PMID:15314239

Further genes annotated to more specific terms (7):
- sgl (sugarless)
- mthl1 (methuselah-like 1)
- fog (folded gastrulation)
- byn (brachyenteron)
- jeb (jelly belly)
- sfl (sulfateless)
- wol (wollknaeuel)

GO term: mesodermal cell migration
The orderly movement of mesodermal cells from one site to another.
Identifier: GO:0008078
Synonyms: mesoderm cell migration
Parent terms: is a ameboidal-type cell migration
Child terms with annotated genes: mesoderm migration involved in gastrulation (11)
